Organism: Homo sapiens
Source: Harmonizome dataset Allen Brain Atlas Adult Human Brain Tissue Gene Expression Profiles
Set type: tissue
Association: gene-tissue associations by differential expression of gene across tissues
Measurement: gene expression by microarray

High expression (1642):
CCSER2, SCFD2, NOTUM, TIRAP, EHMT1, FXYD3, LIMS3, STAT3, CDC45, OR1K1, ROPN1, CBLC, MSRB1, HMBOX1, GGT8P, PLA2G5, APLN, MANEAL, EIF6, UTS2, IL20RB, OR6C2, RTP2, HSPB1, CALCB,
MMP25, FGFR4, BLM, PCYT1B, DEFB104A, LGI4, SLC13A5, KCNJ14, HDLBP, NDUFAF3, FAM168A, LCP1, GALE, IL17A, ANKRD52, PSD4, OR6K2, FBXO24, CCN5, PAQR8, ACTG2, OBP2B, SERINC4, TLN1, CSE1L,
HSPB6, PRPH, TBXA2R, IPO4, P2RY2, GGT2P, CAVIN3, ATP1B2, MINDY3, PMAIP1, ZDHHC3, MYH11, ZWILCH, OLFM2, BLOC1S3, RAB22A, ZDHHC12, IDO1, POMGNT2, ARSF, RABEP2, LINC00339, ZC3H10, CDC20, LIPI,
TMSB4Y, EPB41L3, YIF1B, FCMR, ETS1, CHKA, THEM6, GABRR1, LCP2, NPY6RP, SRP14P1, IMPDH1, TOM1L2, PKP3, PLEKHO2, TRPM5, ASAP3, PYGM, CCM2L, PELO, DHCR7, RFXANK, SLC16A3, OR7A10, SPOPL,
CEP350, S1PR1, ARSI, RDH16, RHBDF1, ISOC1, CGB2, SLC19A1, TBC1D19, ANKRD35, NEK6, TCN1, PCDHB19P, RORC, CDK2, LPO, TZMP1, TKT, HIF1AN, AHNAK2, TSPAN8, LRP5, AOC1, DMBT1, TMEM229A,
TMEM176B, PSTPIP1, TAS1R1, ASB6, NOTCH3, SUSD2, TMEM176A, FBLN2, CHODL, GYG1, SDC3, DUSP3, HPN, ACVRL1, TM4SF18, POLR3G, FOXI3, LOC440292, CRLF2, CRYBG1, OR2B2, FAM89A, CC2D1B, NACC2, NEBL,
SLC19A4P, BATF2, CRBN, FKBP6, UCN, SH3PXD2B, ME1, LOC100507530, RHOBTB2, TMX4, GYG2, EIF5A, HS1BP3, LGALS1, SPRR1A, SYT11, PGF, SEC61A2, CD59, KCNK5, USHBP1, LMNTD2, ANXA2, SEPSECS, ALDH3B1,
IL22RA2, HOXC12, EML2, NUDT19, POTEKP, MAP3K19, FBXW8, PSMD8, SSC4D, TBC1D5, ECE1, MUL1, TP73, NOTCH4, MTARC1, TAPT1, STK32A, PLPP1, SEC22C, GRHL3, KLK15, RBPMS, MIR1915HG, TSPY1, CBARP,
PIGM, TBCB, HEPH, PEX7, CDK15, CFAP97D1, SLC20A2, ITGAL, CPEB1, LOC100130331, NEFH, TUBB7P, LOC100130938, MCAM, ZBTB7B, CLCN4, HTRA3, MAGEA6, MMEL1, LOC391334, PNPLA1, TLX1NB, PLCD4, TNS1, CYSTM1,
TDRD7, TMPRSS15, TRAF4, STARD7-AS1, CRABP1, AVEN, FABP1, ITGA7, GPR37L1, METAP1D, PALM3, KMT5A, ISOC2, GABRP, GATC, TACSTD2, ANXA2P1, MYORG, MYEOV, FAF1, MAGEA12, FBLIM1, DHX37, CBX2, SPINDOC,
ATP6V0A4, POLE2, FAM187B, MIR3667HG, MCC, EMB, ACOX2, EMP2, LSR, EIF4E2, ANKRD50, PLEKHF1, SF3B5, DCAF12L2, STX12, DEXI, NLN, SLC67A1, LPAL2, OR4X1, PIK3R6, NEFL, ENTPD5, LTBP4, SLC7A14,
MMP7, ZSCAN30, GPR3, LAPTM4B, ZBTB3, SLC9A2, PRUNE2, HOXD11, SLC16A5, FGF4, MROH5, C2CD2, ADAMTSL5, GLYATL2, C1QTNF1, TAAR2, FAM86B3P, ACSBG1, PAPPA, PCDH12, ACTR1A, HBBP1, NF1, GPNMB, PIGN,
CALCA, KCNG1, LYL1, GSX1, PIF1, PARD6G-AS1, TUBA1C, NCOA7, G6PC3, KRT83, CALCRL, LIMS2, FLOT1, HCG4B, MT1X, CIB2, TWIST1, KCNJ16, SMC4, IL23A, SLURP1, OR8G2P, SH3BGRL3, SLC27A6, EHD4,
CCDC126, NLRP11, F2RL2, ITGB1, EPHX1, PRDX1, ACTC1, EDDM3A, ALDH1B1, IL38, PRXL2B, ATR, PAFAH2, TNFSF13, CLDN6, SLC29A3, EMC6, ATP5F1D, PHLDA2, IDH3G, OR2Y1, PPP1R3B, PPP1R18, NPSA, OAZ3,
TES, NR0B2, KLHL25, CRACD, LRRC72, BLVRB, SPATA31E1, PPP1R3D, OTOP2, TAGLN2, GAFA1, ENDOD1, RAD51, FAM135B, SHOX2, RAB31, OR52R1, SLC38A12, CHI3L1, TRMT61A, GATA1, S100A6, JAK1, ZFYVE1, TADA3,
SYT15, PTGES, NDEL1, G6PC1, TNIP1, TSSK3, ADAMTS7P3, POFUT4, SMAGP, GBE1, TBX2, USP41P, OR10G8, NUTF2, URM1, ESYT1, NSFL1C, ROM1, APTX, LMAN1L, HTATIP2, MAD1L1, UBE3C, FITM2, CYB5R3,
C1QTNF4, PPP1R3G, USP9X, GP1BA, S100A10, GPR146, SHOX, FMO5, VPS35, RNF26, PICSAR, POR, DNAJC22, ACTA2, GLB1L2, CAV1, C10orf90, PIMREG, MRGPRE, GGTLC1, PRSS42P, KCNJ10, QRFP, PRF1, CAV2,
HPS5, SLC4A2, CCDC92, AMBN, SPR, ACTRT3, PRSS47P, REXO2, AQP6, SOX18, AFG2A, OR52N4, DNAJC13, WDR83OS, DPH3, IL1R1, AAR2, GDF6, CLDN1, LINC01191, CORO2A, CARHSP1, MYL9, RET, HARBI1,
ACLY, GGACT, RAB3D, SARDH, TRPV2, GDF2, MRAP, CD151, CAPRIN2, INO80B, TMEM125, PRICKLE3, HBA1, BAX, GNG12, ENTREP3, CXCL3, PAX1, CHIA, CCDC160, MIP, SAMM50, CABYR, MT1B, TMEM132E,
EXOC2, CARD9, ITIH2, ACOT11, RHOG, SEC14L5, KCNJ2, NSUN4, SLC3A2, PARP1, RGS9BP, CDK2AP1, ARMCX6, FXYD1, APRT, FAM178B, CAPN2, JOSD2, POU2AF1, LBH, MAGEA10, EMC10, CPT1A, PRKACG, RBMY1A1,
PLCB3, GMCL2, CTIF, PROM1, C1S, HMSD, ANKRD29, PDGFD, PEX12, NEFM, GFRA1, PRDX6, OTOS, HADHA, CTSZ, SDC4, POU2F3, SCAMP4, TDRG1, ANO4, LMO1, FLT3LG, SRARP, SMAD7, COBLL1,
IMPG1, SPIRE2, TYRP1, PRKX, HSPB9, PI16, ADH1C, DLEU1, HYAL3, LOC441455, PRDM10-DT, UBXN8, LINC00847, GGPS1, PRMT6, UCK2, AHCYL2, PLS3, TSC22D4, DISP1, VSIG10, LEPROT, TUBA1B, SFRP5, PFDN1,
KRTCAP2, LNPK, MYH7B, RAB39A, MAGEC2, CYP26C1, FHL3, TK2, GATAD2A, IQGAP1, ADRA2B, LIAT1, COPB2, HTRA1, MAD2L1BP, MPZ, ATL3, CABP7, EGFLAM, ZNF541, SPRING1, COPS7B, WBP2, FLI1, LGR6,
THBS4, DIPK2B, HORMAD1, PTP4A3, LARP6, ADH4, KCNMB1, BAG3, PI4K2A, MFAP4, SOX7, SLC16A1, BLID, SCARB1, RPP25L, MIOX, SLC61A1, SLC10A4, IGF2-AS, CST2, PRSS38, LONP1, CCDC71, CD276, LRP5L,
CRIP1, IAPP, ZNF488, CPSF2, BICD2, MUSK, STAU1, IL31, FOXF1, ASCC2, PLCE1, TEKT5, INTS12, MPIG6B, INSYN2B, TRIM36, PRSS2, FAM201B, SCARF1, SEC24C, MRPS27, DHODH, FOXL1, HBA2, KRTAP8-1,
NPC1L1, OR6N2, SPTAN1, RTRAF, CHST14, TRGV5, CEBPG, ACE, ITIH3, CCR10, GPRC5D, NPEPPS, BOLA2, RHOQP3, MYO1A, SYNJ2BP, GHSR, DPH3P1, RIOX2, VAMP1, LINC01144, IZUMO2, CES1, DUSP23, LYNX1,
AGTPBP1, LMO2, GAB3, IL10RB, TAF6L, MT1G, RNASE2CP, FAIM2, NAP1L4, RABAC1, TMEM14B, SQOR, FTMT, LILRP2, SERPINB8, VIPR2, CIMAP1B, PNP, MT1H, MRPL55, IGF2BP1, LLGL1, TTC1, LCN9, LOC441228,
MTND4P12, CUTC, HBB, RAMP3, RPL13AP17, GGT5, CLN3, CHAT, OR5B21, TUBA3D, BRCA1, GAS6, OR2M2, FAM177A1, NCAM1, SMO, GMCL1, CLIC1, OXLD1, FNTB, CCDC184, NELFE, RIPOR3, ZBTB5, MTMR6,
CLASP1, IRF8, PDE6H, BACE2, DEFB4A, HPS3, ABHD2, ACTRT2, COL3A1, MSN, ALG3, SPACDR, ATP1A2, BCL3, KPNA5, HTR6, OR4X2, RXRA, AGPAT4-IT1, ROPN1B, ANO6, PRSS21, CHCHD10, MYADML2, DENND1B,
SLC35G5, LBX2, SERPINA6, TRIM16, CAB39, FSCB, PRR23B, NTN1, LMCD1, NRG1, GLRA1, UNC93B1, ADGRF5P2, FKBP9, ICAM2, DAB2, SZRD1, MIR9-1HG, PHLDA3, SLC6A5, TSPO, ZNHIT1, S1PR3, TIE1, WFDC3,
NCAPD2, TRPC2, FOXA3, CSTB, PLA1A, COMP, CTU1, OVOL3, WASHC4, CRMA, SAMD11, PPARA, VWF, GJB6, ORAI1, HTR3C, FAM199X, TNFRSF21, CXCL8, MAP2K5, MT2A, AGFG1, POLM, PPP1R1C, TGM2,
IL17C, PDLIM7, THAP8, IPO13, ZNF787, GLYATL1, SCNN1B, MYBL2, STYXL2, APCS, ALAS2, TMEM14C, IFI27L2, RXFP3, SETD9, PRSS23, GANC, RUNX3, SMIM14, MPDU1, HR, NYAP2, IGF1R, ACP2, OR1D5,
KIFC3, CAVIN1, TSG101, DDX11L2, ME2, RRP36, OR4N2, LRRC30, QPRT, MYO3A, PRAF2, RAB11FIP5, RUSC1-AS1, TMEM204, SLC7A10, HMMR, DCTN4, ZBTB42, CEACAM1, KIR2DL4, UBE2A, LGALS8, EML1, SLC45A3, LINC00315,
MDFI, ABCG2, RHOB, NBR1, SLC22A25, HLA-F, MAPKAPK3, UGT1A9, RGCC, SNX10, PRKACA, LOC100129831, STIMATE, MAP1LC3BP1, SV2C, GPR39, NCKAP1L, FAM234A, GDE1, PBXIP1, FOXI1, LMNA, KDM7A-DT, IL12RB1, FXR1,
FGF1, XAF1, CARMN, NFE2L3, CNTFR, FUNDC1, C8orf34, CHRM5, GFM1, EPB41L4A, ABCB1, CLDN19, POLD4, TMEM139, INPPL1, TXNL1, DIPK1C, MCM9, SLC10A7, FKBP10, GGT3P, COL6A6, MYO9A, PPDPF, SORD,
CALU, TBL3, ZZEF1, OCIAD1, TMX1, MAP1B, PLIN4, MIXL1, KPNA4, SLC2A10, AGAP2-AS1, PTH1R, TMEM174, LOC79160, LAMC3, S1PR4, VDR, SLC25A2, MVB12A, MYBPH, AR, LPP, CD99, WFS1, SLC34A1,
PLCL1, TEX264, VAT1L, BCAM, HOXB9, ARFGEF1, SLC39A11, KLF7, PSMD13, FRZB, KLKB1, PEDS1, PIM3, C11orf65, DENND5A, VPS35L, TAP2, NAT1, TTPA, LOC441528, ABCD3, SLC38A3, HHIPL1, INKA1, CA5A,
TASL, SLC35A4, MLEC, SLC25A51, HMX1, NDUFS7, TRIL, TMEM255A, SFMBT2, KCNE5, TRIP13, LITATS1, MYCT1, LATS2, MAP3K11, HSPB7, CLCN5, PICALM, COLGALT2, SNAI3, ATIC, GLRX2, SBK2, SCP2D1-AS1, FAM174C,
MAP7D2, LINC00472, SPINK8, APOL3, OR2A2, ARK2N, SCRG1, SLC39A8, MX1, B3GALT4, OR7E5P, SLC25A20, F3, PROKR1, CRYBG2, UBE2R2, SOD1, LRRC58, CKMT2, SLC25A47, JAGN1, NPR3, ACADVL, MT1L, FBXW11,
PLBD2, RAB32, TRIAP1, MKLN1, TULP2, LINC00482, LTBR, CYB561A3, RGL3, ZNF687, SLC35A2, AFAP1L1, SLC35F2, PTTG1IP, PF4, GDI2, RAB5A, MMP11, SCUBE1, IGFLR1, RNF187, ANKRD9, C2orf72, OR4P4, OR2H2,
NEO1, GPR32, PABPC4L, LDLRAD2, RHEB, TPPP3, KBTBD13, PMP22, GIMAP6, IGSF23, FZD10, TPD52L1, TUBB2B, MARCKSL1, LRRC8A, EEF1AKMT3, PHF7, ADGRD1, SRPK3, OAS3, GGTLC2, SLC48A1, TXNRD1, KCNJ15, NECTIN2,
LEPROTL1, LIAS, TMEM60, WARS1, ASPN, LINC02875, TOR4A, UBE2L3, JAM2, VASP, PIPOX, TRIM16L, MTA2, HAPLN2, OR10A5, CENPU, NUDT5, DUOXA1, FGF18, ANKLE1, OR10G2, ERG, MPPE1, CDCA3, SLC39A7,
ANGPTL4, SLC29A4P1, LINC00260, GUCD1, HSPA12A, TIMM50, LY9, SHC1, TCTA, LCN6, SLC35F6, OGDH, ATG4A, BBS9, NWD1, TIMP3, THBS2, LHX3, ZNF837, FAAH, AKR7A3, RBX1, SLC5A4, TSPAN33, WASH7P,
EPRS1, DHRS7, TMEM258, TARS3, ACSL6, RAB11B, TAS2R41, ANGPT4, TSPAN31, LAMP1, MACC1, POLR2J2, PODXL, ALDH3A2, SHROOM4, BLOC1S1, MTRR, POMP, NLRX1, ANO5, TACC3, RASGRP4, C15orf62, ANGPTL6, GNA12,
SF3B4, BDNF-AS, FAAP24, FZD2, AQP10, RPL34-DT, POC1B, RNASEH2C, ZC3HAV1, PTPN23, ALKBH7, BCL2L12, PSD2, RAB14, THNSL2, ART5, LYZL1, PAFAH1B2, POPDC1, VAV2, LAMTOR1, PARD3, PIRT, FTHL17, CNIH4,
FTH1P14, ITIH5, BST1, WASF2, CCNG1, TAX1BP3, LAYN, LYSET, FECH, PKN1, A2M, COX4I2, ANKHD1-EIF4EBP3, MVP, SPDYC, TCIRG1, HMGB4, SNX24, PRELID3B, SASH1, GSTA3, ACSS3, FABP4, LITAF, SOX17,
SHISA4, GSTA5, RBM42, POMGNT1, VKORC1, LILRB5, CNOT11, DLL1, KPNA1, ABHD4, LINC01588, DNAJC1, MRM1, ARSA, VSTM4, MBNL2, PGK2, TUBGCP5, CHEK1, TREX2, CPXM2, ADPRHL1, LRP6, LIPE, RSRC1,
FOXC1, STX11, CAST, ROBO4, SLC9B1, PLN, TNIP3, MYCN, TXLNA, C6orf136, MRAS, ATP8A2, S100A1, CDA, FLJ45482, PLA2G2D, TBC1D15, BUD23, SPP1, SOS1, CEL, HIC1, NKX3-1, RETSAT, PFN1P2,
LETM1, CATSPERT, PNKP, SAMD4A, FAM167B, OAS2, ARHGAP17, LIX1L, FAM215A, TAS2R39, KCMF1, OR2T27, SAP30L, ALKAL2, ERI2, MYL12A, ZMPSTE24, TAF10, ZSCAN20, LGALS3BP, USP29, PKP1, KRTAP19-4, DCAF8L1, GJB1,
RNF144B, CABP4, LSS, SLC29A4, TUBB3, FAM225A, ITPRID1, GAL3ST3, DENND2A, COTL1, SENP8, FNDC10, FAM138F, FZD9, GPR157, EVA1B, MIR1-1HG, MID1IP1, LINC00652, FBXL7, SPRTN, PSG7, LRIG3, ACTG1P4, CARD14,
PROX2, ADGRG1, CRYBB1, SLC6A11, TMPRSS7, PRRG1, OR4C15, MUC6, OR4D2, TAT, SUN2, TOMM22, UNC93B5, PPIC, CYP7A1, ORMDL2, HMOX2, FLII, ITGB8, ISX, OSR2, ERP29, LINC02908, HMBS, COL12A1,
GTPBP10, PRKCQ-AS1, KLHL32, EXOC3L1, AQP11, RBAKDN, NINJ1, RPS27L, DBF4B, SLC20A1, LOC100270746, MEAK7, GNPDA1, MND1, SLC16A11, SLC1A4, JPH2, HOXD1, PYROXD1, AP3B1, APBB2, CLCNKB, SLC25A33, SCN4B, TMEM273,
DUSP9, CLIC4, NQO1, BRMS1, DPYSL2, FBXO7, FRMD1, MYADML, ITIH6, CHST2, CD320, FEZ1, C1orf56, TAF5L, SLC38A2, NICOL1, TBX3, IGKV1D-8, WWC3, TRAM2-AS1, AMFR, PRR18, ETFBKMT, ADRA1A, DLX4,
MYO10, CRB3, TRIP6, PIEZO2, KIRREL3-AS3, ABHD17AP3, ADAMTSL2, APOL5, ETFB, APOA1, GJA9, MRPS12, ECSCR, AJUBA, REEP1, PSMB2, AAMDC, ZNF324B, NIPSNAP3A, TMEM223, CYP11A1, TPD52L2, APOL2, CCDC134, UGDH,
LOC100128843, NINJ2, GAMT, PHF12, GNG11, LOC729305, MIR646HG, IGHG2, C1orf226, SLC38A5, PLXNB1, HDAC11, UBQLN1, STBD1, KRT9, UBA52, ATF5, GJA4, SIM2, CRYBA2, ZNF624, PCED1B, S100A4, MSI1, APCDD1L,
LTA, PRKAA1, TGM7, LRIT1, SKAP2, CRNN, OSTF1, KRTAP6-3, ENG, DNAH17, SERTAD1, LILRA3, OR8S1, EML4, DPEP2, CPA4, LRRC8C, CSF1, MC5R, ABCA4, LOC340085, TMEM79, GPD1, KRTAP19-5, CYYR1,
AGA, NID1, MYBPC3, TPTEP1, ZBED3, SAP18, CNDP2, CMTM2, ASB13, OR52B6, ADAT3, CALR, OR2A14, TMBIM1, LGALS7, MPST, LTBP1, SPATA18, GDF1, TMEM184C, DCD, ZNF213, IARS2, LGALS7B, CARD6,
HCAR2, OGN, LIFR, CHCHD5, CCDC121, TNPO1, PLEKHH1, DKFZP434A062, ITIH1, TGFBR3, OLIG1, KCNK17, SLC11A2, DYSF, PFKFB4, PLCXD2, POLR3D, SLX1A, ADCY4, CPA3, ADGRF2P, CIMIP2A, ISCA2, NUPR1, INSL3,
GTF2IP1, HHATL, COL4A1, OR13C8, STK40, SLC17A4, HEPACAM, MRPL23, CBX4, OR4K2, DAND5, MIEN1, TMEM151A, NUBP2, ITSN2, DOCK6, RRAS, FGFBP1, CCRL2, SLC6A9, SLC7A1, FAM8A1, TNFRSF1A, ATP2A1, IFI44,
CYP24A1, CYB5R1, XTBD1, GSTZ1, CTNS, MAFK, NEDD1, CEP85, AKT1S1, SIL1, SLC7A5, KCTD9P6, EMC2, PRSS53, GUCY1A2, RAMP1, NKX2-2, UBE2H, TFDP2, PLEKHG7, ACSM1, ACER1, KRTAP22-1, GJC2, GAB4,
NAPSA, MRPL37, CDH20, STK39, RGS19, CAP1, PSME4, LOC100130987, IL15RA, MUC1, FURIN, GPRC5B, HCP5, LOC100130746, RMC1, UBXN2A, HCAR1, ABCC6, KIF26A, TNXB, CC2D2B, SKP2, PI3, MNX1, LINC00938,
INSIG1, TUBB4A, SLC15A2, APOOL, PSEN1, IFI27, C19orf38, TMEM143, PTPRCAP, TIGAR, TMEM184B, ARID5A, MAST2, FKBP9P1, SOWAHC, EIF3B, TTC4, SUPT6H, SLC5A6, CPZ, DBX1, HBD, LGI3, NUTM2D, SLC50A1,
METRN, ANKRD22, PTGDR2, KIF3C, FHL5, UBFD1, PROSER2, PFN1, DPP9, FBXL9P, HMG20B, TSACC, LIMS1, DDR1, TMEM35B, SCAMP3, LOC648987, ACSM2B, NKX6-2, MEGF9, ADAM15, SSX2B, OR52W1, EFS, TMEM37,
CMYA5, LINC02913, MX2, TRIP10, PECAM1, PLIN2, PRM2, PAX8, CFL2, VWA1, PRKCQ, TMEM183A, RND2, CEPT1, SDHC, ZNF572, MRAP2, VSIG1, LYPD1, SLC9A9, DGKQ, CNDP1, KCNK13, KRTAP2-1, LOC284600,
TMIGD2, PARP12, FAM201A, OR2A9P, FAM110D, CLINT1, PRSS12, SHISA6, CHRAC1, CCP110, OR6C74, LTB4R2, KANK3, ZNF619, MRPL11, ZDHHC6, CDC50B, HIGD1B, KCNN4, TST, UNC5C, EIF5A2, UBL4A, PPP2R2A, MAPK3,
SHQ1, INO80E, SH3TC1, LOC284072, SSBP2, CYB5R5, CHMP4C, ENTPD3, BEST2, HLA-L, TMEM171, MAP1LC3B, SHPK, FGD5, PTRHD1, RGS3, NCKAP5L

Set: facial motor nucleus, right
